microRNA set: NTNG2
Species: Homo sapiens
Database: miEAA, miRTarBase mature

microRNAs (4):
- hsa-miR-3613-5p
- hsa-miR-6885-3p
- hsa-miR-2054
- hsa-miR-129-5p
